Organism: Homo sapiens
Source: Probes & Drugs

Targets (11):
- HDAC1 (histone deacetylase 1): biochemical pActivity 6.83
- HDAC10 (histone deacetylase 10): biochemical pActivity 6.83
- HDAC11 (histone deacetylase 11): biochemical pActivity 6.83
- HDAC2 (histone deacetylase 2): biochemical pActivity 6.83
- HDAC3 (histone deacetylase 3): biochemical pActivity 6.83
- HDAC4 (histone deacetylase 4): biochemical pActivity 6.83
- HDAC5 (histone deacetylase 5): biochemical pActivity 6.83
- HDAC6 (histone deacetylase 6): biochemical pActivity 6.83
- HDAC7 (histone deacetylase 7): biochemical pActivity 6.83
- HDAC8 (histone deacetylase 8): biochemical pActivity 6.83
- HDAC9 (histone deacetylase 9): biochemical pActivity 6.83

Compound: PD182209
